# ERH

Organism: Homo sapiens
Source: miEAA, miRTarBase mature

microRNAs (38):
hsa-miR-548a-5p, hsa-miR-548d-5p, hsa-miR-4635, hsa-miR-3185, hsa-miR-548bb-5p, hsa-miR-548y, hsa-miR-548aq-5p, hsa-miR-548ar-5p, hsa-miR-340-5p, hsa-miR-548ae-5p, hsa-miR-548au-5p, hsa-miR-548i, hsa-miR-3154, hsa-miR-3935, hsa-miR-92a-3p, hsa-miR-142-5p, hsa-miR-8054, hsa-miR-548j-5p, hsa-miR-548am-5p, hsa-miR-548ab, hsa-miR-4501, hsa-miR-548ap-5p, hsa-miR-5590-3p, hsa-miR-1257, hsa-miR-548l,
hsa-miR-548ak, hsa-miR-548h-5p, hsa-miR-548ay-5p, hsa-miR-548av-5p, hsa-miR-548b-5p, hsa-miR-548c-5p, hsa-miR-548k, hsa-miR-548w, hsa-miR-548o-5p, hsa-miR-4709-3p, hsa-miR-559, hsa-miR-548as-5p, hsa-miR-548ad-5p
